GO term: regulation of store-operated calcium entry
Species: Xenopus laevis
Database: Gene Ontology annotations
Description: Any process that modulates the frequency, rate or extent of store-operated calcium entry.
Identifier: GO:2001256
Synonyms: regulation of capacitative calcium entry; regulation of SOCE; regulation of store-operated calcium import
Parent terms: is a regulation of calcium ion transport
Regulates: regulates store-operated calcium entry
Aspect: biological process
Evidence codes: IEA electronic annotation; ISS sequence or structural similarity

Genes annotated directly (2):
- saraf.L (store-operated calcium entry-associated regulatory factor L homeolog): acts upstream of or within, IEA
- saraf.S (store-operated calcium entry-associated regulatory factor S homeolog): acts upstream of or within, IEA; ISS
